# N6-methyl-AMP deaminase activity

Organism: Drosophila melanogaster
Source: Gene Ontology annotations
Aspect: molecular function
Evidence codes: IEA electronic annotation; ISS sequence or structural similarity

Catalysis of the reaction: H+ + H2O + N6-methyl-AMP = IMP + methylamine. Can also use N6-methyl-dAMP as a substrate.

Genes annotated directly (1):
- Ada (Adenosine deaminase): enables, ISS; IEA

Identifier: GO:0062154
Synonyms: MAPDA; N6-mAMP deaminase activity; N6-methyl-AMP/dAMP aminohydrolase
Parent terms: is a deaminase activity
